iModulon: SG_yoaG iModulon
Species: Escherichia coli K-12 MG1655
Database: iModulonDB, dataset precise815
Category: Unknown
Method: independent component analysis of an RNA expression compendium
Expression variance explained: 0.07%

Member genes:
- yoaG (b1796): DUF1869 domain-containing protein YoaG [Function unknown]
- yeaR (b1797): DUF1971 domain-containing protein YeaR [Inorganic ion transport and metabolism]
